# cellular response to mycotoxin

Organism: Canis lupus familiaris
Source: Gene Ontology annotations
Aspect: biological process
Evidence codes: IEA electronic annotation

Any process that results in a change in state or activity of a cell (in terms of movement, secretion, enzyme production, gene expression, etc.) as a result of a mycotoxin stimulus. A mycotoxin is a toxic chemical substance produced by fungi.

Genes annotated directly (1):
- CERS1 (ceramide synthase 1): involved in, IEA

Identifier: GO:0036146
Parent terms: is a response to mycotoxin; is a cellular response to toxic substance
